adult fruitless aDT-b (male) neuron
Drosophila melanogaster, Alliance of Genome Resources curated wild-type expression

Adult male fruitless neuron that develops from neuroblast CREa1 (Ito et al., 2013), has its soma dorsal to the antennal lobe and bilateral dendritic arbors in the subesophageal zone (Yu et al., 2010). It projects dorsally to terminate in the lateral protocerebral complex (Yu et al., 2010).

Identifier: FBbt:00110579
Synonyms: adult male fruitless aDT2 neuron; male aDT-b neuron
Parent terms: is a adult CREa1 (male) lineage neuron; is a adult fruitless aDT-b neuron

Genes expressed here (1):
- fru (fruitless): (adult stage, immunohistochemistry) PMID:24440391; (adult stage, in situ reporter) PMID:18786359; 1 more
